Organism: Homo sapiens
Source: DisGeNET, all sources
Class: Sign or Symptom

Score below 0.1, mostly text-mined (16):
ALCAM, ERCC8, CRP, CSH1, CSH2, MARK2, F2R, HSPA9, ITGB2, OLR1, NR1I2, MORF4, HSPB7, SCARA3, SLC52A2, PWAR1

Disease: Cheyne-Stokes Respiration
UMLS: C0008039
